# Delta24-sterol reductase activity

Organism: Saccharomyces cerevisiae S288C
Source: Gene Ontology annotations
Aspect: molecular function
Evidence codes: IDA direct assay

Catalysis of the reaction: NADP+ + 5-alpha-cholest-7-en-3-beta-ol = NADPH + H+ + 5-alpha-cholesta-7,24-dien-3-beta-ol.

Genes annotated directly (1):
- ERG4 (delta(24(24(1)))-sterol reductase): enables, IDA (occurs in endoplasmic reticulum membrane; has input ergosta-5,7,22,24(28)-tetraen-3beta-ol; has output ergosterol) PMID:10722850

Identifier: GO:0050614
Synonyms: D24-sterol reductase activity
Parent terms: is a oxidoreductase activity, acting on the CH-CH group of donors, NAD or NADP as acceptor
